Gene set: microfibril
Species: Homo sapiens
Database: Harmonizome dataset GeneRIF Biological Term Annotations
Description: Extracellular matrix components occurring independently or along with elastin. Thought to have force-bearing functions in tendon. In addition to fibrillins, microfibrils may contain other associated proteins. (Gene Ontology, GO_0001527)
Set type: biological term
Association: gene-biological term associations from literature-supported statements describing functions of genes
Measurement: association by literature curation

Genes (7):
ADAMTS10, ADAMTSL5, COL6A3, FBN1, TGFBI, THSD4, VWF
